Organism: Mus musculus
Source: Alliance of Genome Resources disease annotations
Evidence codes: IEA electronic annotation

Associated genes (1):
- Tbl1x (transducin beta like 1 X-linked): implicated via orthology, IEA based on TBL1Y (Hsa)

Disease: Y-linked deafness 2
A Y-linked deafness characterized by male-limited bilateral progressive sensorineural hearing loss of variable severity, with onset in the third to fifth decades of life that has material basis in mutation in the TBL1Y gene on chromosome Yp11.2.
Identifier: DOID:0111758
Synonyms: DFNY2; TBL1Y-RELATED CONDITION
Parent terms: is a Y-linked deafness
